URI1
Homo sapiens, Harmonizome dataset NURSA Protein-Protein Interactions

URI1, prefoldin-like chaperone. This gene encodes member of the prefoldin family of molecular chaperones. The encoded protein functions as a scaffolding protein and plays roles in ubiquitination and transcription, in part though interactions with the RNA polymerase II subunit RPB5. This gene may play a role in multiple malignancies including ovarian cancer and hepatocellular carcinoma. Alternatively spliced transcript variants encoding multiple isoforms have been observed for this gene, and a pseudogene of this gene is located on the long arm of chromosome 22. [provided by RefSeq, Nov 2011] (NCBI Entrez Gene Database, 8725)

Link: http://www.ncbi.nlm.nih.gov/gene/8725
Set type: interacting protein
Association: protein-protein associations by co-occurrence of proteins in complexes recovered using IP-MS
Measurement: protein complex by immuno-precipitation followed by mass spectrometry

Genes (2):
RPAP3, PIH1D1
